# PRDM5 (PR/SET domain 5)

Organism: Homo sapiens
Source: ChEA3 tissue library, cervix
Content: genes co-expressed with the factor in samples of this tissue

Co-expressed genes (300):
ZNF559, A1BG, CFAP69, HSD17B2, GPATCH2L, UNC80, TSPAN31, KIF6, OPHN1, CYB5R4, BDH1, TMEM192, GALR1, C12orf76, FGF13, WTIP, FAM47E, CFLAR, ZNF471, ALG11, GOSR1, ZNF7, VTI1A, AP4S1, ATG7,
TMEM212, POU5F2, WHAMMP3, OMG, SPATA6L, ACOXL, INTU, AFG2A, SSBP2, FAM228B, SLC6A20, ASB18, INO80C, ZNF431, PBLD, KIR3DX1, SECISBP2, BBIP1, ALG13, SCAND2P, ZNF774, MTO1, MORN1, SLC35E3, CYB5R5,
TEX9, VPS13B, RP11-169L17.3, FNTA, RRN3P1, DPY19L2P2, TOGARAM2, P2RX5-TAX1BP3, PCDHA4, GADL1, DDHD1, ZNF426, SHC4, WHAMMP2, LTO1, YAF2, EFCAB6, CSPG4P12, ARHGAP26, RP11-307A17.2, NEB, ADAT1, MTMR9, CHP2, ZNF493,
ESYT3, TIMM23B, PANK2, NCBP3, AVL9, ORC4, SMG1P3, SPRYD4, TTC28, SMG1P1, ERVFRD-1, TIGD1, LINC02210, NRDE2, SMG1P4, ZFPM2, SLC14A2, TTC7B, SFXN2, ERVW-1, ATP10B, RP11-124L9.2, NXNL2, ANGPT2, THNSL2,
PLEKHA5, RP11-176H8.1, C2CD3, CCDC169, THADA, B4GALNT2, POC1B, POLR2J3, TPM3P9, SLC22A4, ARID2, RGPD5, ERCC6L2, RILPL2, AGO3, APOL4, KYNU, CLN5, VMP1, MTRFR, INPP5B, CEP43, RNF222, FBLN7, PRDM7,
ETF1P2, CCDC122, ZNF814, RANBP17, FBXL20, ANKRD18A, RP11-75A9.3, NAIP, MPV17L, CACNB4, AACS, RPAP2, RP11-454F8.2, ZNF280D, NABP1, BLOC1S6, ZNF37BP, CTD-2311M21.2, ZNF445, SLC25A16, PHF20L1, NOPCHAP1, RPS6KA5, STK33, LRIG2,
AKR1B15, RUFY2, INSYN2A, ORC6, SOD2, RP11-453N18.1, RALGAPA1, SPG11, ACSM2A, RP11-470B22.1, ANKRD36B, HYPK, KLRD1, MTHFD1P1, TTC34, ZNF382, GABPB1, TMEM236, MCF2L2, ZNF619, SARM1, TRA2B, ARID1B, GOLGA8N, RP11-288K12.1,
TRNAU1AP, EIF5P2, ZNF780A, SKINT1L, SLC2A5, FRK, RP11-632K20.7, GLB1L3, CCDC144A, STOML1, TTN, GOLGA8J, SMAD2, CLASP2, TADA2A, ATP6V0A2, GPN2, METTL21A, LDHAL6CP, TM2D3, EFHC1, SMG1, WDFY3, RP11-102M11.1, ZNF562,
TMEM182, MAB21L3, CTD-2522E6.4, LLPH, RABL2A, MED17, ZNF788P, ZNF225, OLA1P3, GOLGA8R, CERS5, PSMD10P1, SULT1B1, RNF115, SFT2D2, HUNK, ODCP, UNC13C, NAV2, AP000769.1, STMND1, C22orf39, CAPS2, N4BP2L2, NCR3LG1,
CCDC90B, ZNF620, HERC2P9, RP11-10O17.1, AGPAT4, ZNF224, KCNB1, HLA-DQA1, CEP68, TBC1D8B, TACR1, TSPYL3, SLC16A4, RP11-646I6.3, PAAF1, SPEF2, ARHGAP11B, TAS2R30, P2RX4, AMN1, F2RL3, ANKRD36C, INO80D, CEP76, ABCB9,
ZNF26, NFE2L3, ADGRD2, LRP2BP, RP11-365D9.1, PCCA, ADAM32, TPST2P1, TMEM45A, PPIP5K2, DPY19L3, COL27A1, DDX18P5, POTEC, KNDC1, BORCS8, ZNF557, ADAMTSL3, GPR22, OPRM1, TRAPPC3L, KCNRG, YY1P1, FAM149B1, RPAIN,
RMND5B, RYR3, LIPG, BEST1, CCDC144BP, KSR1, MORC4, TCTN1, HSPD1P11, TAS2R18P, XRRA1, ACOT11, VPS8, DDX18P1, EPS15P1, SAG, EFCAB5, RP11-22B10.3, ABAT, SZT2, HSPBAP1, EDRF1, RABL2B, AC002543.2, GPR135
